# ubiquitin-dependent protein catabolic process via the multivesicular body sorting pathway

Organism: Macaca mulatta
Source: Gene Ontology annotations
Aspect: biological process
Evidence codes: IBA biological aspect of ancestor; IEA electronic annotation

The chemical reactions and pathways resulting in the breakdown of a protein or peptide covalently tagged with ubiquitin, via the multivesicular body (MVB) sorting pathway; ubiquitin-tagged proteins are sorted into MVBs, and delivered to a lysosome/vacuole for degradation.

Genes annotated directly (3):
- PDCD7 (programmed cell death 7): involved in, IBA; IEA
- UBAP1 (ubiquitin associated protein 1): involved in, IEA; IBA
- VPS37A (VPS37A subunit of ESCRT-I): involved in, IBA; IEA

Genes annotated directly: involved in, IEA (20):
CHMP7, PLAA, CHMP5, TM9SF1, CHMP2B, CHMP6, CHMP4A, A0A5F8A6J7, NEDD4, CHMP1B, RNF115, RNF126, A0A1D5QK65, CHMP3, CHMP2A, PTPN23, TSG101, CHMP4B, VPS28, CHMP4C

Genes annotated directly: involved in, IBA (4):
VPS37B, VPS37C, VPS37D, VPS4B

Further genes annotated to more specific terms (4):
STAM, SNF8, VPS36, VPS25

Identifier: GO:0043162
Synonyms: ubiquitin-dependent protein breakdown via the multivesicular body pathway; ubiquitin-dependent protein catabolic process via the MVB pathway; ubiquitin-dependent protein catabolism via the MVB pathway; ubiquitin-dependent protein degradation via the multivesicular body pathway
Parent terms: is a ubiquitin-dependent protein catabolic process
Child terms with annotated genes: protein transport to vacuole involved in ubiquitin-dependent protein catabolic process via the multivesicular body sorting pathway (6)
